GO term: positive regulation of dopamine metabolic process
Species: Gallus gallus
Database: Gene Ontology annotations
Description: Any process that activates or increases the frequency, rate or extent of the chemical reactions and pathways involving dopamine.
Identifier: GO:0045964
Synonyms: positive regulation of dopamine metabolism; up regulation of dopamine metabolic process; up-regulation of dopamine metabolic process; upregulation of dopamine metabolic process
Parent terms: is a positive regulation of amine metabolic process; is a regulation of dopamine metabolic process
Regulates: positively regulates dopamine metabolic process
Child terms with annotated genes: positive regulation of dopamine biosynthetic process (2)
Aspect: biological process
Evidence codes: ISS sequence or structural similarity

Genes annotated directly (1):
- HPRT1 (hypoxanthine phosphoribosyltransferase 1): involved in, ISS

Further genes annotated to more specific terms (2):
PARK7, VPS35
